Organism: Mus musculus
Source: MSigDB 2026.2.Mm, GO biological process

Members (7):
- Ccl21a (C-C motif chemokine ligand 21 (serine))
- Ccl21b (C-C motif chemokine ligand 21B (leucine))
- Ccl25 (C-C motif chemokine ligand 25)
- Ccl28 (C-C motif chemokine ligand 28)
- Cxcl12 (C-X-C motif chemokine ligand 12)
- Klf4 (Kruppel-like transcription factor 4 (gut))
- Sell (selectin, lymphocyte)

Gene set: GOBP_NEGATIVE_REGULATION_OF_LEUKOCYTE_ADHESION_TO_VASCULAR_ENDOTHELIAL_CELL
negative regulation of leukocyte adhesion to vascular endothelial cell
Exact source: GO:1904995
